Organism: Caenorhabditis elegans
Source: Gene Ontology annotations
Aspect: biological process
Evidence codes: IBA biological aspect of ancestor; IEA electronic annotation

Genes annotated directly (1):
- Y75B8A.6 (CXXC-type domain-containing protein): involved in, IEA; IBA

Genes annotated directly: involved in, IEA (7):
ran-4, npp-8, tsr-1, ran-1, nxt-1, npp-6, npp-10

Further genes annotated to more specific terms (74):
- F42A6.6 (Hikeshi-like N-terminal domain-containing protein;Hikeshi-like domain-containing protein)
- thoc-3 (WD_REPEATS_REGION domain-containing protein)
- akir-1 (Akirin)
- aly-2 (Chromatin target of PRMT1 protein C-terminal domain-containing protein)
- nxf-1 (Nuclear RNA export factor 1)
- dkf-2 (Serine/threonine-protein kinase dkf-2)
- hel-1 (Spliceosome RNA helicase DDX39B homolog)
- ran-5 (RanBD1 domain-containing protein)
- C02B10.4 (RRM domain-containing protein)
- ncbp-2 (Nuclear cap-binding protein subunit 2)
- C27F2.4 (Methyltransferase BUD23)
- xpo-2 (Exportin-2;Exportin-2 C-terminal domain-containing protein)
- xpo-3 (Exportin-T)
- mcm-3AP (PCI domain-containing protein)
- dss-1 (putative 26S proteasome complex subunit dss-1)
- ddx-19 (RNA helicase)
- ncbp-1 (Nuclear cap-binding protein subunit 1)
- rae-1 (mRNA export factor rae-1)
- par-5 (14-3-3 domain-containing protein;14-3-3-like protein 1)
- ima-3 (Importin subunit alpha-3)
- npp-4 (Nucleoporin p58/p45)
- pro-3 (Protein SDA1 homolog)
- C37C3.12 (Pituitary tumor-transforming gene 1 protein-interacting protein)
- F13B12.1 (IWS1-like protein)
- daf-28 (uncharacterized protein)
- npp-11 (Nsp1_C domain-containing protein)
- aly-3 (Chromatin target of PRMT1 protein C-terminal domain-containing protein)
- npp-15 (Nuclear pore complex protein 15)
- npp-13 (Nuclear pore protein)
- hsp-90 (Heat shock protein 90)
- C53H9.2 (Large subunit GTPase 1 homolog)
- npp-1 (Nucleoporin Nup54 alpha-helical domain-containing protein)
- xpo-7 (Exportin-7)
- npp-16 (Nuclear pore complex protein npp-16)
- pgl-1 (Guanyl-specific ribonuclease pgl-1)
- npp-5 (Nuclear pore complex protein 5)
- daf-18 (Phosphatidylinositol 3,4,5-trisphosphate 3-phosphatase and dual-specificity protein phosphatase daf-18)
- aly-1 (Chromatin target of PRMT1 protein C-terminal domain-containing protein)
- imb-2 (Importin N-terminal domain-containing protein)
- ZK792.5 (Nucleolar protein 9)
- npp-9 (Nuclear Pore complex Protein)
- F23F1.5 (Snurportin-1)
- imb-3 (Importin N-terminal domain-containing protein)
- thoc-7 (THO complex subunit 7 homolog)
- Y71H2B.2 (Phosphorylated adapter RNA export protein)
- imb-1 (Importin N-terminal domain-containing protein)
- tag-115 (SAC3/GANP/THP3 conserved domain-containing protein)
- nxf-2 (Nuclear RNA export factor 2)
- C27F2.10 (PCI domain-containing protein 2 homolog)
- npp-7 (RanBP2-type domain-containing protein)
- npp-3 (Nuclear Pore complex Protein)
- xpo-1 (Exportin-1 C-terminal domain-containing protein;Importin N-terminal domain-containing protein)
- Y53G8AR.6 (SAP domain-containing protein)
- nrde-3 (Nuclear RNAi defective-3 protein)
- ima-2 (Importin subunit alpha-2)
- daf-2 (Insulin-like receptor subunit beta;Protein kinase domain-containing protein;receptor protein-tyrosine kinase)
- T25G3.3 (60S ribosomal export protein NMD3)
- npp-20 (Protein SEC13 homolog)
- npp-21 (TPR_MLP1_2 domain-containing protein)
- Y69A2AR.16 (Exportin-4)
- ran-2 (Ran GTPase-activating protein 2)
- npp-19 (Nucleoporin NUP35)
- npp-14 (Nuclear pore complex protein 14)
- T23D8.3 (Protein LTV1 homolog)
- ima-1 (Importin subunit alpha-1)
- thoc-5 (THO complex subunit 5)
- T01C3.2 (Transcription and mRNA export factor ENY2)
- eif-6 (Eukaryotic translation initiation factor 6)
- thoc-1 (Death domain-containing protein)
- T16G12.6 (Exportin-T)
- npp-2 (Nuclear pore complex protein Nup85)
- F53B2.5 (Importin subunit alpha)
- thoc-2 (THO complex subunit 2)
- ubql-1 (Ubiquilin)

GO term: nucleocytoplasmic transport
The directed movement of molecules between the nucleus and the cytoplasm.
Identifier: GO:0006913
Parent terms: is a nuclear transport
Child terms with annotated genes: nuclear export (59); import into nucleus (35)
